# TG(16:0/20:2n6/22:2(13Z,16Z))

Organism: Homo sapiens
Source: Harmonizome dataset HMDB Metabolites of Enzymes
Set type: metabolite
Association: protein-metabolite associations by manual literature curation
Measurement: association by literature curation

Genes (34):
- APOA1 (apolipoprotein A1)
- APOA4 (apolipoprotein A4)
- APOA5 (apolipoprotein A5)
- APOB (apolipoprotein B)
- APOC3 (apolipoprotein C3)
- APOE (apolipoprotein E)
- CD36 (CD36 molecule (CD36 blood group))
- CEL (carboxyl ester lipase)
- CES1 (carboxylesterase 1)
- CETP (cholesteryl ester transfer protein)
- CPT1A (carnitine palmitoyltransferase 1A)
- CPT1B (carnitine palmitoyltransferase 1B)
- CPT2 (carnitine palmitoyltransferase 2)
- DGAT1 (diacylglycerol O-acyltransferase 1)
- DGAT2 (diacylglycerol O-acyltransferase 2)
- LIPA (lipase A, lysosomal acid type)
- LIPC (lipase C, hepatic type)
- LIPE (lipase E, hormone sensitive type)
- LIPF (lipase F, gastric type)
- LIPG (lipase G, endothelial type)
- LPL (lipoprotein lipase)
- MGLL (monoglyceride lipase)
- MOGAT1 (monoacylglycerol O-acyltransferase 1)
- MOGAT2 (monoacylglycerol O-acyltransferase 2)
- MOGAT3 (monoacylglycerol O-acyltransferase 3)
- MTTP (microsomal triglyceride transfer protein)
- P4HB (prolyl 4-hydroxylase subunit beta)
- PLB1 (phospholipase B1)
- PNLIP (pancreatic lipase)
- PNLIPRP1 (pancreatic lipase related protein 1)
- PNLIPRP2 (pancreatic lipase related protein 2 (gene/pseudogene))
- PNPLA3 (patatin like domain 3, 1-acylglycerol-3-phosphate O-acyltransferase)
- PNPLA4 (patatin like domain 4, phospholipase and triacylglycerol lipase)
- SLC27A1 (solute carrier family 27 member 1)

Link: http://www.hmdb.ca/metabolites/HMDB44323
